Gly-tRNA(Ala) deacylase activity
Caenorhabditis elegans, Gene Ontology annotations

Catalysis of the reaction: glycyl-tRNA(Ala) + H2O = tRNA(Ala) + glycine + H+.

Identifier: GO:0106026
Parent terms: is a aminoacyl-tRNA deacylase activity
Aspect: molecular function
Evidence codes: IEA electronic annotation

Genes annotated directly (1):
- pqn-68 (D-aminoacyl-tRNA deacylase): enables, IEA
